Organism: Homo sapiens
Source: Harmonizome dataset GeneRIF Biological Term Annotations
Set type: biological term
Association: gene-biological term associations from literature-supported statements describing functions of genes
Measurement: association by literature curation

Genes (23):
AURKA CEBPA CHRNE EIF6 ELF1 FCER1G FLI1 FOXD2 GABPA GABPB1 HCFC1 LTBR MED1 NRF1 PF4 PRDX5 RRAS SP1 THAP11 UHMK1 UTRN YY1 ZNF143

Set: gabp
